medulla oblongata basal plate mantle layer (part 1 of 2)
Mus musculus, Alliance of Genome Resources curated wild-type expression

Identifier: EMAPA:17558
Parent terms: part of medulla oblongata basal plate
Aspect: anatomical structure

Genes expressed here (832):
- 2310065F04Rik: (TS23, RNA in situ) PMID:21267068
- 5031439G07Rik: (TS23, RNA in situ) PMID:21267068
- 9530091C08Rik: (TS23, RNA in situ) PMID:21267068
- 9630041I06Rik: (TS23, RNA in situ) PMID:21267068
- A130014H13Rik: (TS23, RNA in situ) PMID:21267068
- A330027G23Rik: (TS23, RNA in situ) PMID:21267068
- A930018M24Rik (RIKEN cDNA A930018M24 gene): (TS23, RNA in situ) PMID:21267068
- Aadacl4fm1: (TS23, RNA in situ) PMID:21267068
- Aatf: (TS23, RNA in situ) PMID:21267068
- Abat: (TS23, RNA in situ) PMID:21267068
- Abcb6: (TS23, RNA in situ) PMID:21267068
- Abce1: (TS23, RNA in situ) PMID:21267068
- Abtb1: (TS23, RNA in situ) PMID:21267068
- Abtb2: (TS23, RNA in situ) PMID:21267068
- Acadl: (TS23, RNA in situ) PMID:21267068
- Ache: (TS23, RNA in situ) PMID:21267068
- Acot7: (TS23, RNA in situ) PMID:21267068
- Acsl4: (TS23, RNA in situ) PMID:21267068
- Acsl5: (TS23, RNA in situ) PMID:21267068
- Adam19: (TS23, RNA in situ) PMID:21267068
- Adam23 (a disintegrin and metallopeptidase domain 23): (TS23, RNA in situ) PMID:21267068
- Adap1: (TS23, RNA in situ) PMID:21267068
- Adarb2: (TS23, RNA in situ) PMID:21267068
- Adcy1: (TS23, RNA in situ) PMID:21267068
- Adcyap1: (TS23, RNA in situ) PMID:21267068
- Add3: (TS23, RNA in situ) PMID:21267068
- Adgra1: (TS23, RNA in situ) PMID:21267068
- Adra2a: (TS23, RNA in situ) PMID:21267068
- Agbl4: (TS23, RNA in situ) PMID:21267068
- Ago1: (TS23, RNA in situ) PMID:21267068
- Agps: (TS23, RNA in situ) PMID:21267068
- Agtpbp1: (TS23, RNA in situ) PMID:21267068
- Ahcyl2 (S-adenosylhomocysteine hydrolase-like 2): (TS23, RNA in situ) PMID:21267068
- AI593442: (TS23, RNA in situ) PMID:21267068
- Ajap1: (TS23, RNA in situ) PMID:21267068
- Akap6: (TS23, RNA in situ) PMID:21267068
- Akirin1: (TS23, RNA in situ) PMID:21267068
- Alcam: (TS23, RNA in situ) PMID:21267068
- Aldh1l1: (TS23, RNA in situ) PMID:21267068
- Alk: (TS22, immunohistochemistry) PMID:16458083
- Alx3: (TS23, RNA in situ) PMID:21267068
- Amer1: (TS23, RNA in situ) PMID:21267068
- Amy: (TS23, RNA in situ) PMID:21267068
- Ankrd46: (TS23, RNA in situ) PMID:21267068
- Ankrd6: (TS23, RNA in situ) PMID:21267068
- Anks1: (TS23, RNA in situ) PMID:21267068
- Ano2: (TS23, RNA in situ) PMID:21267068
- Ap3s2: (TS23, RNA in situ) PMID:21267068
- Apba1 (amyloid beta precursor protein binding family A member 1): (TS23, RNA in situ) PMID:21267068
- Arhgap21: (TS23, RNA in situ) PMID:21267068
- Arhgap36 (Rho GTPase activating protein 36): (TS23, RNA in situ) PMID:21267068
- Arhgap44: (TS23, RNA in situ) PMID:21267068
- Arhgdig (Rho GDP dissociation inhibitor gamma): (TS23, RNA in situ) PMID:21267068
- Armcx3: (TS23, RNA in situ) PMID:21267068
- Arpp21: (TS23, RNA in situ) PMID:21267068
- Arrb1: (TS23, RNA in situ) PMID:21267068
- Arxes1: (TS23, RNA in situ) PMID:21267068
- Asb4: (TS23, RNA in situ) PMID:21267068
- Asic2: (TS23, RNA in situ) PMID:21267068
- Asns: (TS23, RNA in situ) PMID:21267068
- Aspa: (TS23, RNA in situ) PMID:21267068
- Astn2: (TS23, RNA in situ) PMID:21267068
- Atp1b1: (TS23, RNA in situ) PMID:21267068
- Atp5if1: (TS23, RNA in situ) PMID:21267068
- Atp5mf: (TS23, RNA in situ) PMID:21267068
- Atp6v1f: (TS23, RNA in situ) PMID:21267068
- Atp8a2: (TS23, RNA in situ) PMID:21267068
- Atp8b2: (TS23, RNA in situ) PMID:21267068
- Atxn7: (TS23, RNA in situ) PMID:21267068
- B230354K17Rik: (TS23, RNA in situ) PMID:21267068
- B3galnt1 (UDP-GalNAc:betaGlcNAc beta 1,3-galactosaminyltransferase, polypeptide 1): (TS23, RNA in situ) PMID:21267068
- B3galt2: (TS23, RNA in situ) PMID:21267068
- B3gat1: (TS23, RNA in situ) PMID:21267068
- B4galt5: (TS23, RNA in situ) PMID:21267068
- B4gat1: (TS23, RNA in situ) PMID:21267068
- Barhl2: (TS23, RNA in situ) PMID:21267068
- Bbln: (TS23, RNA in situ) PMID:21267068
- Bbs9: (TS23, RNA in situ) PMID:21267068
- Bcan: (TS23, RNA in situ) PMID:21267068
- Begain: (TS23, RNA in situ) PMID:21267068
- Bicd1: (TS23, RNA in situ) PMID:21267068
- Bmerb1: (TS23, RNA in situ) PMID:21267068
- Bnc2 (basonuclin zinc finger protein 2): (TS23, RNA in situ) PMID:21267068
- Boc: (TS23, RNA in situ) PMID:21267068
- Brd2: (TS23, RNA in situ) PMID:21267068
- Brinp1: (TS23, RNA in situ) PMID:21267068
- Brinp3: (TS23, RNA in situ) PMID:21267068
- Btbd3: (TS23, RNA in situ) PMID:21267068
- C130021I20Rik: (TS23, RNA in situ) PMID:21267068
- C1ql3: (TS23, RNA in situ) PMID:21267068
- C230057M02Rik: (TS23, RNA in situ) PMID:21267068
- C230086J09Rik: (TS23, RNA in situ) PMID:21267068
- C2cd2l: (TS23, RNA in situ) PMID:21267068
- Cacna1e: (TS23, RNA in situ) PMID:21267068
- Cacna1i: (TS23, RNA in situ) PMID:21267068
- Cacna2d1: (TS23, RNA in situ) PMID:21267068
- Cacna2d2: (TS23, RNA in situ) PMID:21267068
- Cacna2d3: (TS23, RNA in situ) PMID:21267068
- Cacng5: (TS23, RNA in situ) PMID:21267068
- Cadm2: (TS23, RNA in situ) PMID:21267068
- Calb1: (TS23, RNA in situ) PMID:21267068
- Camk2d: (TS23, RNA in situ) PMID:21267068
- Capn2: (TS23, RNA in situ) PMID:21267068
- Capns1: (TS23, RNA in situ) PMID:21267068
- Carmil3: (TS23, RNA in situ) PMID:21267068
- Carns1: (TS23, RNA in situ) PMID:21267068
- Cartpt: (TS23, RNA in situ) PMID:21267068
- Casp6: (TS23, RNA in situ) PMID:21267068
- Casz1: (TS23, RNA in situ) PMID:21267068
- Cblb: (TS23, RNA in situ) PMID:21267068
- Cbln1os: (TS23, RNA in situ) PMID:21267068
- Cbln2: (TS23, RNA in situ) PMID:21267068
- Ccdc60: (TS23, RNA in situ) PMID:21267068
- Ccdc85a: (TS23, RNA in situ) PMID:21267068
- Ccdc88a: (TS23, RNA in situ) PMID:21267068
- Ccdc88c: (TS23, RNA in situ) PMID:21267068
- Ccdc92: (TS23, RNA in situ) PMID:21267068
- Ccm2: (TS23, RNA in situ) PMID:21267068
- Ccser1: (TS23, RNA in situ) PMID:21267068
- Cd81: (TS23, RNA in situ) PMID:21267068
- Cd99l2: (TS23, RNA in situ) PMID:21267068
- Cdan1: (TS23, RNA in situ) PMID:21267068
- Cdh10: (TS23, RNA in situ) PMID:21267068
- Cdh13: (TS23, RNA in situ) PMID:21267068
- Cdh7: (TS23, RNA in situ) PMID:21267068
- Cdh8 (cadherin 8): (TS23, RNA in situ) PMID:21267068
- Cdh9 (cadherin 9): (TS23, RNA in situ) PMID:21267068
- Cdk14: (TS23, RNA in situ) PMID:21267068
- Cdk16: (TS23, RNA in situ) PMID:21267068
- Cdkn2d: (TS23, RNA in situ) PMID:21267068
- Cdr2 (cerebellar degeneration-related 2): (TS23, RNA in situ) PMID:21267068
- Cebpa: (TS23, RNA in situ) PMID:21267068
- Cend1: (TS23, RNA in situ) PMID:21267068
- Cep170b: (TS23, RNA in situ) PMID:21267068
- Cfh: (TS23, RNA in situ) PMID:21267068
- Cflar: (TS23, RNA in situ) PMID:21267068
- Cgref1: (TS23, RNA in situ) PMID:21267068
- Chd5: (TS23, RNA in situ) PMID:21267068
- Chdh: (TS23, RNA in situ) PMID:21267068
- Chml: (TS23, RNA in situ) PMID:21267068
- Chmp2b: (TS23, RNA in situ) PMID:21267068
- Chrm2: (TS23, RNA in situ) PMID:21267068
- Chrna3: (TS23, RNA in situ) PMID:21267068
- Chrna7: (TS23, RNA in situ) PMID:21267068
- Chst15: (TS23, RNA in situ) PMID:21267068
- Chst2: (TS23, RNA in situ) PMID:21267068
- Cib2: (TS23, RNA in situ) PMID:21267068
- Cinp: (TS23, RNA in situ) PMID:21267068
- Cited1: (TS23, RNA in situ) PMID:21267068
- Ckb: (TS23, RNA in situ) PMID:21267068
- Clca3a2 (chloride channel accessory 3A2): (TS23, RNA in situ) PMID:21267068
- Clcn1: (TS23, RNA in situ) PMID:21267068
- Clcn2: (TS23, RNA in situ) PMID:21267068
- Clcn3: (TS23, RNA in situ) PMID:21267068
- Clcn6: (TS23, RNA in situ) PMID:21267068
- Clip2: (TS23, RNA in situ) PMID:21267068
- Cltb: (TS23, RNA in situ) PMID:21267068
- Cntn1: (TS23, RNA in situ) PMID:21267068
- Cntn2: (TS23, RNA in situ) PMID:21267068
- Cntn3: (TS23, RNA in situ) PMID:21267068
- Cntn6: (TS23, RNA in situ) PMID:21267068
- Cobl (cordon-bleu WH2 repeat): (TS23, RNA in situ) PMID:21267068
- Coch: (TS23, RNA in situ) PMID:21267068
- Col8a1: (TS23, RNA in situ) PMID:21267068
- Comt: (TS23, RNA in situ) PMID:21267068
- Cops5: (TS23, RNA in situ) PMID:21267068
- Coro2a: (TS23, RNA in situ) PMID:21267068
- Cotl1: (TS23, RNA in situ) PMID:21267068
- Cplx1 (complexin 1): (TS23, RNA in situ) PMID:21267068
- Cpt1a: (TS23, RNA in situ) PMID:21267068
- Crabp2: (TS23, RNA in situ) PMID:21267068
- Creg2: (TS23, RNA in situ) PMID:21267068
- Creld1: (TS23, RNA in situ) PMID:21267068
- Crim1: (TS23, RNA in situ) PMID:21267068
- Crtac1: (TS23, RNA in situ) PMID:21267068
- Cryba2: (TS23, RNA in situ) PMID:21267068
- Crym: (TS23, RNA in situ) PMID:21267068
- Csmd3: (TS23, RNA in situ) PMID:21267068
- Cst3: (TS23, RNA in situ) PMID:21267068
- Ctxn1: (TS23, RNA in situ) PMID:21267068
- Cxadr: (TS23, RNA in situ) PMID:21267068
- Cyb5r4: (TS23, RNA in situ) PMID:21267068
- Cyp20a1: (TS23, RNA in situ) PMID:21267068
- Cyp2ab1: (TS23, RNA in situ) PMID:21267068
- D030044L04Rik: (TS23, RNA in situ) PMID:21267068
- D130079A08Rik: (TS23, RNA in situ) PMID:21267068
- D430041D05Rik: (TS23, RNA in situ) PMID:21267068
- D930028M14Rik: (TS23, RNA in situ) PMID:21267068
- Dab1: (TS23, RNA in situ) PMID:21267068
- Dach1: (TS23, RNA in situ) PMID:21267068
- Dach2: (TS23, RNA in situ) PMID:21267068
- Dact1: (TS23, RNA in situ) PMID:21267068
- Dcc: (TS23, RNA in situ) PMID:21267068
- Dcdc5: (TS23, RNA in situ) PMID:21267068
- Dclk1: (TS23, RNA in situ) PMID:21267068
- Dcun1d5: (TS23, RNA in situ) PMID:21267068
- Ddah1: (TS23, RNA in situ) PMID:21267068
- Ddx17: (TS23, RNA in situ) PMID:21267068
- Defb50: (TS23, RNA in situ) PMID:21267068
- Dennd6b: (TS23, RNA in situ) PMID:21267068
- Dgkb: (TS23, RNA in situ) PMID:21267068
- Dgkk: (TS23, RNA in situ) PMID:21267068
- Dgkz: (TS23, RNA in situ) PMID:21267068
- Dhcr24 (24-dehydrocholesterol reductase): (TS23, RNA in situ) PMID:21267068
- Dlc1: (TS23, RNA in situ) PMID:21267068
- Dlg2: (TS23, RNA in situ) PMID:21267068
- Dlgap4: (TS23, RNA in situ) PMID:21267068
- Dmbx1: (TS23, RNA in situ) PMID:21267068
- Dnajc6 (DnaJ heat shock protein family (Hsp40) member C6): (TS23, RNA in situ) PMID:21267068
- Dnase2b: (TS23, RNA in situ) PMID:21267068
- Dner: (TS23, RNA in situ) PMID:21267068
- Dock10: (TS23, RNA in situ) PMID:21267068
- Dpp6: (TS23, RNA in situ) PMID:21267068
- Draxin: (TS23, RNA in situ) PMID:21267068
- Dubr: (TS23, RNA in situ) PMID:21267068
- Dusp14: (TS23, RNA in situ) PMID:21267068
- Dvl3: (TS23, RNA in situ) PMID:21267068
- Dync1i1: (TS23, RNA in situ) PMID:21267068
- Dynlt3: (TS23, RNA in situ) PMID:21267068
- E130008D07Rik: (TS23, RNA in situ) PMID:21267068
- Ebf3: (TS23, RNA in situ) PMID:21267068
- Edn1: (TS23, RNA in situ) PMID:21267068
- Ednrb: (TS23, RNA in situ) PMID:21267068
- Efnb3: (TS23, RNA in situ) PMID:21267068
- Egfr: (TS23, RNA in situ) PMID:21267068
- Eif2b1 (eukaryotic translation initiation factor 2B, subunit alpha): (TS23, RNA in situ) PMID:21267068
- Elmo1 (engulfment and cell motility 1): (TS23, RNA in situ) PMID:21267068
- Elmod1: (TS23, RNA in situ) PMID:21267068
- Eloc (elongin C): (TS23, RNA in situ) PMID:21267068
- Emp2 (epithelial membrane protein 2): (TS23, RNA in situ) PMID:21267068
- Eno2: (TS23, RNA in situ) PMID:21267068
- Entrep2: (TS23, RNA in situ) PMID:21267068
- Eogt: (TS23, RNA in situ) PMID:21267068
- Epb41l1: (TS23, RNA in situ) PMID:21267068
- Epb41l4a: (TS23, RNA in situ) PMID:21267068
- Epha3: (TS23, RNA in situ) PMID:21267068
- Epha7: (TS23, RNA in situ) PMID:21267068
- Ephb1: (TS23, RNA in situ) PMID:21267068
- Erbb4: (TS23, RNA in situ) PMID:21267068
- Erfl: (TS23, RNA in situ) PMID:21267068
- Esx1: (TS23, RNA in situ) PMID:21267068
- Esyt1 (extended synaptotagmin-like protein 1): (TS23, RNA in situ) PMID:21267068
- Evx1: (TS23, RNA in situ) PMID:21267068
- Evx2: (TS23, RNA in situ) PMID:21267068
- Exo1: (TS23, RNA in situ) PMID:21267068
- Fabp7: (TS23, RNA in situ) PMID:21267068
- Fads3: (TS23, RNA in situ) PMID:21267068
- Fah: (TS23, RNA in situ) PMID:21267068
- Fam171a1: (TS23, RNA in situ) PMID:21267068
- Fam171b: (TS23, RNA in situ) PMID:21267068
- Fam184b: (TS23, RNA in situ) PMID:21267068
- Fam89b: (TS23, RNA in situ) PMID:21267068
- Farsa: (TS23, RNA in situ) PMID:21267068
- Fat3: (TS23, RNA in situ) PMID:21267068
- Fbxo45: (TS23, RNA in situ) PMID:21267068
- Fgf1: (TS23, RNA in situ) PMID:21267068
- Fgfbp3: (TS23, RNA in situ) PMID:21267068
- Fhad1: (TS23, RNA in situ) PMID:21267068
- Fhod3: (TS23, RNA in situ) PMID:21267068
- Fibcd1: (TS23, RNA in situ) PMID:21267068
- Fign: (TS23, RNA in situ) PMID:21267068
- Flot1: (TS23, RNA in situ) PMID:21267068
- Flrt3: (TS23, RNA in situ) PMID:21267068
- Fosl2 (fos-like antigen 2): (TS23, RNA in situ) PMID:21267068
- Foxb1: (TS23, RNA in situ) PMID:21267068
- Foxd3: (TS23, RNA in situ) PMID:21267068
- Foxp2 (forkhead box P2): (TS23, RNA in situ) PMID:21267068
- Frem2: (TS23, RNA in situ) PMID:21267068
- Fry: (TS23, RNA in situ) PMID:21267068
- Fstl4: (TS23, RNA in situ) PMID:21267068
- Ftsj3: (TS23, RNA in situ) PMID:21267068
- Galnt16: (TS23, RNA in situ) PMID:21267068
- Galntl6: (TS23, RNA in situ) PMID:21267068
- Garnl3: (TS23, RNA in situ) PMID:21267068
- Gata3: (TS23, RNA in situ) PMID:21267068
- Gcsh: (TS23, RNA in situ) PMID:21267068
- Gdap2: (TS23, RNA in situ) PMID:21267068
- Gfra1: (TS23, RNA in situ) PMID:21267068
- Gfy: (TS23, RNA in situ) PMID:21267068
- Ghitm: (TS23, RNA in situ) PMID:21267068
- Gjc1: (TS23, RNA in situ) PMID:21267068
- Glra3: (TS23, RNA in situ) PMID:21267068
- Gm2824: (TS23, RNA in situ) PMID:21267068
- Gm4425: (TS23, RNA in situ) PMID:21267068
- Gnb4: (TS23, RNA in situ) PMID:21267068
- Gpc1 (glypican 1): (TS23, RNA in situ) PMID:21267068
- Gpc4: (TS23, RNA in situ) PMID:21267068
- Gpc5 (glypican 5): (TS23, RNA in situ) PMID:21267068
- Gpd1: (TS23, RNA in situ) PMID:21267068
- Gpd1l: (TS23, RNA in situ) PMID:21267068
- Gpr137 (G protein-coupled receptor 137): (TS23, RNA in situ) PMID:21267068
- Gpr165: (TS23, RNA in situ) PMID:21267068
- Gpr17: (TS23, RNA in situ) PMID:21267068
- Gpr50: (TS23, RNA in situ) PMID:21267068
- Gprasp2: (TS23, RNA in situ) PMID:21267068
- Gria1 (glutamate receptor, ionotropic, AMPA1 (alpha 1)): (TS23, RNA in situ) PMID:21267068
- Grid1: (TS23, RNA in situ) PMID:21267068
- Grin1: (TS23, RNA in situ) PMID:21267068
- Grin2a: (TS23, RNA in situ) PMID:21267068
- Grin3a: (TS23, RNA in situ) PMID:21267068
- Grk3: (TS23, RNA in situ) PMID:21267068
- Grm5: (TS23, RNA in situ) PMID:21267068
- Gstm5: (TS23, RNA in situ) PMID:21267068
- Gucy1b1: (TS23, RNA in situ) PMID:21267068
- Gys1: (TS23, RNA in situ) PMID:21267068
- Gzmn: (TS23, RNA in situ) PMID:21267068
- H2-Oa: (TS23, RNA in situ) PMID:21267068
- Hars1: (TS23, RNA in situ) PMID:21267068
- Has3 (hyaluronan synthase 3): (TS23, RNA in situ) PMID:21267068
- Hcfc1r1: (TS23, RNA in situ) PMID:21267068
- Heatr5a: (TS23, RNA in situ) PMID:21267068
- Hmbox1: (TS23, RNA in situ) PMID:21267068
- Hmgcs2: (TS23, RNA in situ) PMID:21267068
- Hmx2: (TS23, RNA in situ) PMID:21267068
- Hoxaas2: (TS23, RNA in situ) PMID:21267068
- Hoxb4: (TS23, RNA in situ) PMID:21267068
- Hoxd3 (homeobox D3): (TS23, RNA in situ) PMID:21267068
- Hras: (TS23, RNA in situ) PMID:21267068
- Hs3st1: (TS23, RNA in situ) PMID:21267068
- Hs3st2: (TS23, RNA in situ) PMID:21267068
- Hs3st4: (TS23, RNA in situ) PMID:21267068
- Hs6st2: (TS23, RNA in situ) PMID:21267068
- Hsp90aa1: (TS23, RNA in situ) PMID:21267068
- Hspa12b: (TS23, RNA in situ) PMID:21267068
- Ica1: (TS23, RNA in situ) PMID:21267068
- Idi1: (TS23, RNA in situ) PMID:21267068
- Ifitm2: (TS23, RNA in situ) PMID:21267068
- Ifngr2: (TS23, RNA in situ) PMID:21267068
- Igsf21: (TS23, RNA in situ) PMID:21267068
- Ikzf1: (TS23, RNA in situ) PMID:21267068
- Il1rapl1: (TS23, RNA in situ) PMID:21267068
- Il4ra: (TS23, RNA in situ) PMID:21267068
- Immt: (TS23, RNA in situ) PMID:21267068
- Ina: (TS23, RNA in situ) PMID:21267068
- Inka2: (TS23, RNA in situ) PMID:21267068
- Inpp4a: (TS23, RNA in situ) PMID:21267068
- Inpp4b: (TS23, RNA in situ) PMID:21267068
- Ints10: (TS23, RNA in situ) PMID:21267068
- Irs4: (TS23, RNA in situ) PMID:21267068
- Irx1: (TS23, RNA in situ) PMID:21267068
- Irx2: (TS23, RNA in situ) PMID:21267068
- Irx3os: (TS23, RNA in situ) PMID:21267068
- Irx4: (TS23, RNA in situ) PMID:21267068
- Itch: (TS23, RNA in situ) PMID:21267068
- Itga3: (TS23, RNA in situ) PMID:21267068
- Itga9: (TS23, RNA in situ) PMID:21267068
- Itpr2: (TS23, RNA in situ) PMID:21267068
- Ivns1abp: (TS23, RNA in situ) PMID:21267068
- Jak1: (TS23, RNA in situ) PMID:21267068
- Jam3: (TS23, RNA in situ) PMID:21267068
- Jazf1: (TS23, RNA in situ) PMID:21267068
- Jdp2: (TS23, RNA in situ) PMID:21267068
- Jun: (TS23, RNA in situ) PMID:21267068
- Kat2a: (TS23, RNA in situ) PMID:21267068
- Katnb1: (TS23, RNA in situ) PMID:21267068
- Kcna5: (TS23, RNA in situ) PMID:21267068
- Kcna6: (TS23, RNA in situ) PMID:21267068
- Kcnc4: (TS23, RNA in situ) PMID:21267068
- Kcnd2: (TS23, RNA in situ) PMID:21267068
- Kcnj12: (TS23, RNA in situ) PMID:21267068
- Kcnmb4: (TS23, RNA in situ) PMID:21267068
- Kcnt1: (TS23, RNA in situ) PMID:21267068
- Kctd16: (TS23, RNA in situ) PMID:21267068
- Kctd20: (TS23, RNA in situ) PMID:21267068
- Kctd8: (TS23, RNA in situ) PMID:21267068
- Kif13a: (TS23, RNA in situ) PMID:21267068
- Kif21a: (TS23, RNA in situ) PMID:21267068
- Kif23: (TS23, RNA in situ) PMID:21267068
- Kif26b: (TS23, RNA in situ) PMID:21267068
- Kirrel1: (TS23, RNA in situ) PMID:21267068
- Klf6 (Kruppel-like transcription factor 6): (TS23, RNA in situ) PMID:21267068
- Klf7: (TS23, RNA in situ) PMID:21267068
- Klhdc8a: (TS23, RNA in situ) PMID:21267068
- Klhl1: (TS23, RNA in situ) PMID:21267068
- Klhl14 (kelch-like 14): (TS23, RNA in situ) PMID:21267068
- Klhl20 (kelch-like 20): (TS23, RNA in situ) PMID:21267068
- Klhl29: (TS23, RNA in situ) PMID:21267068
- Klhl9: (TS23, RNA in situ) PMID:21267068
- Kndc1 (kinase non-catalytic C-lobe domain (KIND) containing 1): (TS23, RNA in situ) PMID:21267068
- Krt27: (TS23, RNA in situ) PMID:21267068
- L3mbtl1: (TS23, RNA in situ) PMID:21267068
- Lamc2: (TS23, RNA in situ) PMID:21267068
- Lamp5: (TS23, RNA in situ) PMID:21267068
- Lancl1: (TS23, RNA in situ) PMID:21267068
- Lgi2: (TS23, RNA in situ) PMID:21267068
- Lgi3: (TS23, RNA in situ) PMID:21267068
- Lhx3: (TS23, RNA in situ) PMID:21267068
- Lhx4: (TS23, RNA in situ) PMID:21267068
- Lifr: (TS23, RNA in situ) PMID:21267068
- Lilra5: (TS23, RNA in situ) PMID:21267068
- Lin7a: (TS23, RNA in situ) PMID:21267068
- Lmo3: (TS23, RNA in situ) PMID:21267068
- Lmo4: (TS23, RNA in situ) PMID:21267068
- Lrp11: (TS23, RNA in situ) PMID:21267068
- Lrrn3: (TS23, RNA in situ) PMID:21267068
- Lrrtm1: (TS23, RNA in situ) PMID:21267068
- Lrrtm3: (TS23, RNA in situ) PMID:21267068
- Lrrtm4: (TS23, RNA in situ) PMID:21267068
- Lrsam1: (TS23, RNA in situ) PMID:21267068
- Lss: (TS23, RNA in situ) PMID:21267068
- Ly6h: (TS23, RNA in situ) PMID:21267068
- Lynx1: (TS23, RNA in situ) PMID:21267068
- Lypd1 (Ly6/Plaur domain containing 1): (TS23, RNA in situ) PMID:21267068
- Lyzl4: (TS23, RNA in situ) PMID:21267068
- Lztr1: (TS23, RNA in situ) PMID:21267068
- Maf (MAF bZIP transcription factor): (TS23, RNA in situ) PMID:21267068
- Mafb (MAF bZIP transcription factor B): (TS23, RNA in situ) PMID:21267068
- Mafg: (TS23, RNA in situ) PMID:21267068
- Man1a: (TS23, RNA in situ) PMID:21267068
- Map2k4: (TS23, RNA in situ) PMID:21267068
- Map3k5: (TS23, RNA in situ) PMID:21267068
- Map7d2: (TS23, RNA in situ) PMID:21267068
- Mast4: (TS23, RNA in situ) PMID:21267068
- Mbp: (TS23, RNA in situ) PMID:21267068
- Mcc: (TS23, RNA in situ) PMID:21267068
- Mdfi: (TS23, RNA in situ) PMID:21267068
- Mdga1: (TS23, RNA in situ) PMID:21267068
- Meis1: (TS23, RNA in situ) PMID:21267068
- Melk: (TS23, RNA in situ) PMID:21267068
- Mfap3l: (TS23, RNA in situ) PMID:21267068
- Mgll: (TS23, RNA in situ) PMID:21267068
- Mien1: (TS23, RNA in situ) PMID:21267068
- Mir145a: (TS23, RNA in situ) PMID:21267068
